PPP2R2D (Homo sapiens): relations recorded in curated interaction databases

PPP2R2D interacts with AAMP (BioGRID) [PMID 26186194]; ACLY (IntAct/BioGRID) [PMID 28330616]; AGR2 (BioGRID) [PMID 30575818]; AIFM2 (BioGRID) [PMID 33961781]; ANKLE2 (BioGRID) [PMID 33961781]; ATAD3A (IntAct/BioGRID) [PMID 28330616]; ATAD3B (IntAct/BioGRID) [PMID 19156129, 28330616]; ATF2 (IntAct/BioGRID) [PMID 28514442, 33961781]; ATF7 (IntAct/BioGRID) [PMID 28514442, 33961781]; ATXN2L (IntAct/BioGRID) [PMID 19156129]; ATXN7L1 (BioGRID) [PMID 33961781]; BAG2 (IntAct/BioGRID) [PMID 19156129, 28330616]; BCL2L14 (BioGRID) [PMID 26186194]; BEX4 (BioGRID) [PMID 33961781]; BMP15 (BioGRID) [PMID 26186194]; BTN2A1 (BioGRID) [PMID 33961781]; C1orf87 (IntAct/BioGRID) [PMID 28514442, 33961781]; C5orf24 (IntAct/BioGRID) [PMID 28514442, 33961781]; CAPN12 (BioGRID) [PMID 33961781]; CBLL2 (IntAct/BioGRID) [PMID 26186194, 28514442, 33961781]; CCAR2 (IntAct/BioGRID) [PMID 28330616]; CCDC9 (BioGRID) [PMID 33961781]; CCT2 (IntAct/BioGRID) [PMID 19156129, 28330616]; CCT3 (IntAct/BioGRID) [PMID 19156129, 28330616]; CCT4 (IntAct/BioGRID) [PMID 19156129, 28330616].
PPP2R2D interacts with CCT5 (IntAct/BioGRID) [PMID 19156129, 28330616]; CCT6A (IntAct/BioGRID) [PMID 19156129, 28330616]; CCT6B (BioGRID) [PMID 19156129]; CCT7 (IntAct/BioGRID) [PMID 19156129, 28330616]; CCT8 (IntAct/BioGRID) [PMID 19156129]; CDC25C (BioGRID) [PMID 28675297]; CDCA4 (IntAct/BioGRID) [PMID 28330616, 28514442, 33961781]; CDK16 (BioGRID) [PMID 26186194, 33961781]; CDKN3 (IntAct/BioGRID) [PMID 28330616]; CFTR (IntAct/BioGRID) [PMID 26618866]; CLEC16A (BioGRID) [PMID 36538041]; CLEC18A (IntAct/BioGRID) [PMID 26186194, 28514442, 33961781]; COP1 (IntAct/BioGRID) [PMID 28514442, 33961781]; COX5B (BioGRID) [PMID 33961781]; CREB5 (IntAct/BioGRID) [PMID 28514442, 33961781]; CRY2 (BioGRID) [PMID 25756610]; CRYAA (BioGRID) [PMID 33961781]; CSGALNACT1 (BioGRID) [PMID 33961781]; DAPK1 (IntAct/BioGRID) [PMID 20220139]; DMAP1 (IntAct/BioGRID) [PMID 19156129, 28330616, 28514442, 33961781]; DPPA3 (BioGRID) [PMID 33961781]; DUSP10 (BioGRID) [PMID 28675297]; DUSP9 (BioGRID) [PMID 28675297]; ECSIT (IntAct/BioGRID) [PMID 26186194, 28330616, 28514442, 33961781]; EN1 (BioGRID) [PMID 33961781].
PPP2R2D interacts with ENSA (IntAct/BioGRID) [PMID 28330616]; FAM9C (BioGRID) [PMID 33961781]; FBXO42 (BioGRID) [PMID 36129980]; FOXC1 (IntAct/BioGRID) [PMID 28330616, 28514442, 33961781]; FOXC2 (IntAct/BioGRID) [PMID 28514442]; FOXD3 (IntAct/BioGRID) [PMID 25609649]; FOXD4 (IntAct/BioGRID) [PMID 28514442, 33961781]; FOXD4L1 (BioGRID) [PMID 33961781]; FOXD4L6 (IntAct/BioGRID) [PMID 26186194, 28514442, 33961781]; FOXF2 (BioGRID) [PMID 33961781]; FOXS1 (IntAct/BioGRID) [PMID 26186194, 28514442, 33961781]; GPC5 (BioGRID) [PMID 33961781]; GRB10 (IntAct/BioGRID) [PMID 31980649, 33961781]; GSTK1 (IntAct/BioGRID) [PMID 28514442, 33961781]; GTF2IRD1 (IntAct/BioGRID) [PMID 28514442]; GYS1 (IntAct/BioGRID) [PMID 28330616]; HDAC5 (BioGRID) [PMID 21081666]; HDAC6 (BioGRID) [PMID 35676659]; HOXB2 (IntAct) [PMID 35016035]; HOXC8 (BioGRID) [PMID 33961781]; IER2 (IntAct/BioGRID) [PMID 26186194, 28330616, 28514442, 33961781]; IER5 (IntAct/BioGRID) [PMID 28330616, 28514442, 33961781]; IGFBP5 (BioGRID) [PMID 33961781]; IQGAP1 (IntAct/BioGRID) [PMID 28514442, 33961781]; JUN (IntAct/BioGRID) [PMID 19156129, 28514442, 33961781].
PPP2R2D interacts with LIN28A (IntAct) [PMID 34816099]; LYG2 (IntAct/BioGRID) [PMID 28514442, 33961781]; MCM2 (BioGRID) [PMID 25963833]; MLH1 (BioGRID) [PMID 17148452]; MTREX (IntAct/BioGRID) [PMID 19156129, 28330616, 28514442]; NCAPD3 (IntAct/BioGRID) [PMID 28514442, 33961781]; NDUFAF1 (IntAct/BioGRID) [PMID 28330616, 28514442, 33961781]; NHSL3 (BioGRID) [PMID 33961781]; NMB (BioGRID) [PMID 33961781]; PABIR1 (IntAct/BioGRID) [PMID 26186194, 28514442, 33961781]; PABIR2 (BioGRID) [PMID 33961781]; PHF5A (IntAct/BioGRID) [PMID 28330616]; PIF1 (BioGRID) [PMID 33961781]; PINX1 (BioGRID) [PMID 26186194]; PJA2 (BioGRID) [PMID 35918402]; PLEKHA4 (BioGRID) [PMID 31091453]; PLEKHO2 (IntAct/BioGRID) [PMID 26186194, 28514442, 33961781]; PPME1 (IntAct/BioGRID) [PMID 19156129, 26186194, 28330616, 28514442, 33961781]; PPP2CA (IntAct/BioGRID) [PMID 18782753, 19156129, 20220139, 23135275, 26344197, 27880917 and 3 more]; PPP2CB (IntAct/BioGRID) [PMID 19156129, 26186194, 26344197, 27880917, 28330616, 28514442 and 1 more]; PPP2R1A (IntAct/BioGRID) [PMID 18782753, 19156129, 20220139, 26344197, 26496610, 27173435 and 3 more]; PPP2R1B (IntAct/BioGRID) [PMID 19156129, 28330616, 28514442, 33961781]; PPP2R2A (IntAct/BioGRID) [PMID 19156129, 28330616, 28514442, 33961781]; PPP2R2B (IntAct/BioGRID) [PMID 28330616, 33961781]; PPP2R2C (IntAct/BioGRID) [PMID 28330616].
PPP2R2D interacts with PPP2R5A (BioGRID) [PMID 20220139]; PPP2R5D (BioGRID) [PMID 26344197]; PPP4C (IntAct/BioGRID) [PMID 19156129, 28330616, 28514442, 33961781]; PRELP (BioGRID) [PMID 26186194, 33961781]; PRKN (BioGRID) [PMID 35256949, 35509820]; PRR3 (BioGRID) [PMID 33961781]; PTPDC1 (IntAct/BioGRID) [PMID 27432908, 27880917, 28514442, 28675297, 33961781]; PTPN5 (IntAct/BioGRID) [PMID 28330616]; PTPN7 (BioGRID) [PMID 28675297]; PTTG1 (BioGRID) [PMID 16705156]; RAB11FIP5 (IntAct/BioGRID) [PMID 28514442, 33961781]; RASA3 (IntAct/BioGRID) [PMID 28330616]; RBM7 (IntAct/BioGRID) [PMID 19156129, 28330616, 28514442, 33961781]; RECQL4 (BioGRID) [PMID 29229926]; RIN3 (BioGRID) [PMID 32552912]; RPS11 (IntAct/BioGRID) [PMID 28330616]; RRP1B (IntAct) [PMID 20926688]; SARNP (IntAct/BioGRID) [PMID 28514442, 33961781]; SAXO5 (IntAct/BioGRID) [PMID 28514442, 33961781]; SCGB1D2 (BioGRID) [PMID 33961781]; SERTAD1 (BioGRID) [PMID 33961781]; SERTAD2 (BioGRID) [PMID 33961781]; SERTAD4 (IntAct/BioGRID) [PMID 26186194, 28330616, 28514442, 33961781]; SGO2 (IntAct/BioGRID) [PMID 28514442, 33961781]; SHC1 (IntAct/BioGRID) [PMID 31980649].
PPP2R2D interacts with SKA3 (IntAct/BioGRID) [PMID 19156129, 28330616, 28514442, 33961781]; SKIC8 (IntAct/BioGRID) [PMID 28330616]; SLX4 (IntAct) [PMID 19596235]; SMAD2 (BIND) [PMID 15761153]; SMAD3 (BIND) [PMID 15761153]; SMURF1 (BIND) [PMID 15761153]; SNAI2 (BioGRID) [PMID 23851495]; SPMAP2 (BioGRID) [PMID 33961781]; SUPT5H (IntAct/HPRD) [PMID 16169070]; SYK (IntAct/BioGRID) [PMID 32707033]; TAFA3 (IntAct/BioGRID) [PMID 28514442, 33961781]; TCEAL1 (BioGRID) [PMID 19615732]; TCP1 (IntAct/BioGRID) [PMID 19156129, 28330616]; TFPT (BioGRID) [PMID 33961781]; TNK2 (BioGRID) [PMID 36736316]; TRIM35 (IntAct/BioGRID) [PMID 28514442, 33961781]; TRMT2A (IntAct/BioGRID) [PMID 28514442]; TTC33 (IntAct/BioGRID) [PMID 28330616]; TULP3 (BioGRID) [PMID 33187986]; ULK2 (IntAct) [PMID 20562859]; UNG (IntAct/BioGRID) [PMID 28330616]; UVRAG (IntAct) [PMID 20562859]; VIP (IntAct/BioGRID) [PMID 28514442, 33961781]; WNT10B (IntAct/BioGRID) [PMID 26186194, 28514442, 33961781]; WNT3A (IntAct/BioGRID) [PMID 26186194, 28514442, 33961781].
PPP2R2D interacts with WNT7A (IntAct/BioGRID) [PMID 28514442, 33961781]; YEATS4 (IntAct/BioGRID) [PMID 28330616, 28514442, 33961781]; YJU2B (IntAct/BioGRID) [PMID 26186194, 28514442, 33961781]; ZBTB21 (IntAct/BioGRID) [PMID 28514442, 33961781]; ZCCHC8 (IntAct/BioGRID) [PMID 19156129, 28330616, 28514442, 33961781]; ZFC3H1 (IntAct/BioGRID) [PMID 28514442, 33961781]; ZNF213 (BioGRID) [PMID 33961781]; ZNF232 (IntAct/BioGRID) [PMID 28514442, 33961781]; ZNF263 (IntAct/BioGRID) [PMID 28514442]; ZNF414 (IntAct/BioGRID) [PMID 28514442, 33961781]; ZNF550 (IntAct/BioGRID) [PMID 28514442, 33961781]; ZNF785 (IntAct/BioGRID) [PMID 28514442]; ZRANB1 (BioGRID) [PMID 35944360].